ZXDA (zinc finger X-linked duplicated A)
Homo sapiens, ChEA3 tissue library, colon

Content: genes co-expressed with the factor in samples of this tissue

Co-expressed genes (300):
RP11-599B13.6, SPIN2B, PMS2P7, PRRT3, WDR48, OCEL1, TM9SF1, TMEM11, FDX1, ATG5, COMMD3-BMI1, FAM120AOS, PRR34, LEMD3, ZNF771, HGH1, ARV1, SLC25A38, COMMD5, CIAPIN1, CYP39A1, DHRSX, PMS2P4, RAB19, HMGN3,
METTL25, ALKBH3, HEATR3, ATP5PO, ACOX3, CISD1, BTD, BOLA2, PTGER2, TSPO, HIC1, P2RY6, SSBP2, HSD17B1, CRBN, LAMTOR1, POLD4, CIDECP1, SPSB1, RBM42, RBKS, DEGS2, ABI3, ZDHHC13, TECR,
ZSWIM4, RABAC1, MRPS6, TIMM10B, MPC1, MAIP1, ATP6V1G1, RBM45, MED30, ACBD3, AGK, TANGO2, SOX30, TEFM, CXCR3, NAA38, NDUFA12, SCFD1, RP11-1021N1.1, BCL2L2-PABPN1, SMIM11B, NDUFB2, RWDD3, GEMIN7, PRMT7,
KRTCAP2, CCL8, TYROBP, IFIH1, PIP4P2, LXN, ACTR3C, POLR3GL, TNFSF10, RP5-862P8.3, CD58, TMEM238L, TCN2, TAB1, NCK1, HCFC1R1, BOLA2B, CDK2AP2, TMEM131L, PRIMPOL, WDR20, BLNK, HSD17B10, ERICH1, TMEM185A,
PIK3R4, TOP3A, SIK3, TPM3P1, RNF146, ABHD8, DEDD, MED29, PIGBOS1, CSTF1, TAPBP, SIGIRR, PDCL, CHMP2B, ABHD13, U2AF1, ING2, AUP1, TREX1, SNRNP40, SLC35E2A, SSR3, PLEKHB1, ACAA2, NOXO1,
UBALD2, FCER1G, NOG, PLA2G10, DHRS7B, MDK, ZNF691, DUSP28, SENP8, CASP9, ASCC1, BLOC1S2, TMPRSS4, RPF1, MFSD6L, SMIM22, SPDEF, RABL3, PLSCR1, RNLS, DTNBP1, GFOD1, IL32, THAP3, SMPDL3A,
EPDR1, FBXO21, TMA16, CKLF, MGST2, FXYD1, DPP3, P2RY10, PEX16, PDSS2, SLC38A12, IGHMBP2, IL15RA, SPTSSA, PCTP, POLE4, ZNHIT6, DNAJB6, BCL2L10, CLEC3B, ZNF767P, IGKV1-39, AC104532.2, MS4A4A, HCG4P7,
CTD-2006C1.13, C1orf122, TLDC2, IMP3, GAPDHP2, EFNA4, LMBRD1, SLC52A3, LTC4S, RP11-80H5.5, RRAS, LMAN2L, TMEM171, SLC25A53, MICOS13, CH17-270A2.2, FAM117A, TPST2, TMEM238, SHPK, MRPL44, RNF181, THAP7, FRMD1, NPHP3-ACAD11,
DHRS7, COX17, TICAM2, MED31, RP11-80H18.3, SPATA2L, VRK3, ZNRF2, TMEM25, NXPE2, DPAGT1, HCG4B, DYNLT2B, PCDH19, LSM2, PCSK1N, TMEM126A, CDK9, GALT, GGT5, PCMT1, RAB11B, SRD5A3, MARK2, PAQR3,
XXBAC-BPG181M17.5, MAGEH1, SLC25A5, ZDHHC4, C15orf61, SLC35E4, PEX14, WDFY1, DCAF6, MAP10, UNK, REEP4, SRPRA, KRT84, SGK3, CCL28, SUGT1, IGKV3D-15, PABPN1, SLC66A3, GLYCTK, PSEN2, ABCC11, IGKV1-12, ZNRF2P2,
KLHL32, RP11-561C5.4, CAAP1, GCFC2, TMEM42, TUBAL3, HACE1, MRPL48, NDUFB6, ZNF576, RNF5, TCEA1, MEF2D, RP4-613B23.5, RP11-347C12.1, IL10RB, CRB3, SERPINA6, HTRA2, NCBP2AS2, ABCC6P1, TAPBPL, CNGA1, ZFR, PNPLA7,
RPP25, RP11-77K12.1, MED4, LACTB, C5orf15, IGKV3D-7, SDHAP1, SP2, GNG10, OXNAD1, TIGAR, UBE2E2, CDC123, IGKV1D-17, ELMO3, ZNF282, IGKV6D-21, TMEM72, ZFP3, ZNF648, KRTCAP3, ZNF687, BRMS1, CXXC5, ZNF706
